TB domain
Homo sapiens, Enrichr library InterPro Domains 2019

Set type: genes whose proteins contain a domain or belong to a family
Resource: https://www.ebi.ac.uk/interpro/

Genes (9):
- FST (follistatin)
- FBN3 (fibrillin 3)
- LTBP3 (latent transforming growth factor beta binding protein 3)
- FBN2 (fibrillin 2)
- LTBP4 (latent transforming growth factor beta binding protein 4)
- FBN1 (fibrillin 1)
- FSTL3 (follistatin like 3)
- LTBP2 (latent transforming growth factor beta binding protein 2)
- LTBP1 (latent transforming growth factor beta binding protein 1)
